microRNA set: positive regulation of endothelial tube morphogenesis (GO:1905956)
Species: Homo sapiens
Database: miEAA, GO Annotations indirect mature

microRNAs (11):
hsa-miR-122-3p hsa-miR-1247-3p hsa-miR-25-5p hsa-miR-26b-5p hsa-miR-377-5p hsa-miR-4537 hsa-miR-455-3p hsa-miR-6086 hsa-miR-6499-3p hsa-miR-6516-5p hsa-miR-658
